selenide, water dikinase activity
Canis lupus familiaris, Gene Ontology annotations

Catalysis of the reaction: ATP + H2O + hydrogen selenide = AMP + 3 H+ + phosphate + selenophosphorate.

Identifier: GO:0004756
Synonyms: selenophosphate synthase activity
Parent terms: is a kinase activity; is a phosphotransferase activity, paired acceptors
Aspect: molecular function
Evidence codes: IBA biological aspect of ancestor; IEA electronic annotation

Genes annotated directly (3):
- A0A8I3ML56: enables, IEA; IBA
- SEPHS1 (selenophosphate synthetase 1): enables, IEA
- SEPHS2 (selenophosphate synthetase 2): enables, IEA; IBA
